Organism: Sus scrofa
Source: Gene Ontology annotations
Aspect: biological process
Evidence codes: IEA electronic annotation

Genes annotated directly (2):
- CALHM1 (calcium homeostasis modulator 1): involved in, IEA
- RGS21 (regulator of G protein signaling 21): involved in, IEA

Further genes annotated to more specific terms (23):
- A0A5G2QX37
- A0A5G2RA33
- CA6 (carbonic anhydrase 6)
- F1SSN1
- GNAT2 (G protein subunit alpha transducin 2)
- LOC100154902 (taste receptor type 2 member 20-like)
- LPO (lactoperoxidase)
- RTP1 (receptor transporter protein 1)
- RTP2 (receptor transporter protein 2)
- RTP3 (receptor transporter protein 3)
- RTP4 (receptor transporter protein 4)
- RTP5 (receptor transporter protein 5 (putative))
- TAS2R1 (taste 2 receptor member 1)
- TAS2R10 (taste 2 receptor member 10)
- TAS2R16 (taste 2 receptor member 16)
- TAS2R3 (taste 2 receptor member 3)
- TAS2R39 (taste 2 receptor member 39)
- TAS2R4 (taste 2 receptor member 4)
- TAS2R40 (taste 2 receptor member 40)
- TAS2R41 (taste 2 receptor member 41)
- TAS2R60 (taste 2 receptor member 60)
- TAS2R7 (taste 2 receptor member 7)
- TAS2R9 (taste 2 receptor member 9)

GO term: sensory perception of bitter taste
The series of events required to receive a bitter taste stimulus, convert it to a molecular signal, and recognize and characterize the signal. This is a neurological process.
Identifier: GO:0050913
Synonyms: bitter taste perception
Parent terms: is a sensory perception of taste
Child terms with annotated genes: detection of chemical stimulus involved in sensory perception of bitter taste (23)
